Organism: Homo sapiens
Source: miEAA, MNDR precursor

microRNAs (155):
hsa-mir-379 hsa-mir-324 hsa-mir-145 hsa-mir-296 hsa-mir-196a-1 hsa-mir-345 hsa-mir-330 hsa-mir-194-1 hsa-mir-424 hsa-mir-30c-1 hsa-let-7b hsa-mir-383 hsa-mir-339 hsa-mir-223 hsa-mir-22 hsa-mir-21 hsa-mir-382 hsa-mir-19b-1 hsa-mir-496 hsa-mir-154 hsa-mir-148b hsa-mir-152 hsa-mir-493 hsa-let-7a-2 hsa-mir-369
hsa-mir-486-1 hsa-let-7f-1 hsa-mir-143 hsa-mir-99a hsa-mir-19a hsa-mir-30b hsa-mir-139 hsa-mir-450a-1 hsa-mir-367 hsa-mir-204 hsa-mir-181b-1 hsa-mir-34a hsa-mir-196b hsa-mir-372 hsa-mir-27a hsa-mir-30a hsa-mir-210 hsa-mir-335 hsa-mir-199a-1 hsa-mir-34c hsa-mir-320a hsa-mir-302b hsa-mir-498 hsa-mir-328 hsa-mir-378a
hsa-mir-125b-1 hsa-mir-29a hsa-mir-10b hsa-mir-485 hsa-mir-107 hsa-mir-130a hsa-mir-199b hsa-mir-224 hsa-mir-370 hsa-mir-134 hsa-let-7c hsa-mir-191 hsa-mir-103a-1 hsa-mir-135a-1 hsa-mir-222 hsa-mir-373 hsa-mir-338 hsa-mir-24-1 hsa-mir-31 hsa-mir-126 hsa-mir-151a hsa-mir-429 hsa-mir-140 hsa-let-7g hsa-mir-10a
hsa-mir-128-1 hsa-mir-501 hsa-mir-451a hsa-mir-18a hsa-mir-188 hsa-mir-432 hsa-mir-133a-1 hsa-mir-218-1 hsa-mir-28 hsa-mir-146a hsa-mir-135b hsa-mir-513a-2 hsa-mir-195 hsa-mir-376a-1 hsa-mir-203a hsa-mir-362 hsa-mir-326 hsa-mir-29c hsa-mir-181a-1 hsa-mir-127 hsa-mir-29b-1 hsa-mir-433 hsa-mir-497 hsa-let-7a-3 hsa-mir-23b
hsa-mir-181d hsa-mir-125a hsa-mir-100 hsa-mir-182 hsa-mir-494 hsa-mir-133b hsa-mir-374a hsa-mir-193b hsa-mir-340 hsa-mir-20b hsa-mir-409 hsa-mir-26a-1 hsa-mir-214 hsa-mir-187 hsa-mir-1-1 hsa-mir-15a hsa-mir-30d hsa-mir-331 hsa-mir-148a hsa-mir-192 hsa-mir-142 hsa-mir-302d hsa-mir-365a hsa-mir-181c hsa-mir-221
hsa-mir-422a hsa-mir-17 hsa-let-7d hsa-mir-15b hsa-mir-16-1 hsa-mir-27b hsa-mir-452 hsa-mir-98 hsa-let-7e hsa-mir-149 hsa-mir-26b hsa-mir-502 hsa-mir-106a hsa-mir-299 hsa-mir-9-1 hsa-mir-198 hsa-let-7a-1 hsa-mir-99b hsa-mir-155 hsa-mir-342 hsa-mir-130b hsa-mir-532 hsa-mir-20a hsa-mir-425 hsa-mir-150
hsa-mir-23a hsa-mir-132 hsa-mir-106b hsa-mir-193a hsa-mir-16-2

microRNA set: Leukemia acute myeloid
